Phenotype: resistance to chemicals: increased (indole-3-acetic acid)
Species: Saccharomyces cerevisiae S288C
Database: Saccharomyces Genome Database phenotype annotations
Parent terms: is a resistance to chemicals: increased

Genes whose perturbation gives this phenotype (1):
- TIP41 (Tip41p): null, classical genetics PMID:33690632
